Organism: Homo sapiens
Source: Harmonizome dataset Sanger Dependency Map Cancer Cell Line Proteomics
Set type: cell line
Association: gene-cell line associations by differential expression of genes across cell lines
Measurement: protein expression by mass spectrometry

Higher abundance (98):
- ACTN2 (actinin alpha 2)
- ADAM10 (ADAM metallopeptidase domain 10)
- AFG3L2 (AFG3 like matrix AAA peptidase subunit 2)
- AGAP3 (ArfGAP with GTPase domain, ankyrin repeat and PH domain 3)
- AGO4 (argonaute RISC component 4)
- AGRN (agrin)
- AK3 (adenylate kinase 3)
- AKT2 (AKT serine/threonine kinase 2)
- ALDH6A1 (aldehyde dehydrogenase 6 family member A1)
- APOOL (apolipoprotein O like)
- ARHGEF17 (Rho guanine nucleotide exchange factor 17)
- ATAD3A (ATPase family AAA domain containing 3A)
- ATF7IP (activating transcription factor 7 interacting protein)
- C19orf47 (chromosome 19 open reading frame 47)
- C1orf174 (chromosome 1 open reading frame 174)
- CA2 (carbonic anhydrase 2)
- CD47 (CD47 molecule)
- CDC42BPB (CDC42 binding protein kinase beta)
- CDH6 (cadherin 6)
- DHX30 (DExH-box helicase 30)
- DNAJC11 (DnaJ heat shock protein family (Hsp40) member C11)
- ECH1 (enoyl-CoA hydratase 1)
- ELMOD2 (ELMO domain containing 2)
- ERAL1 (Era like 12S mitochondrial rRNA chaperone 1)
- EXD2 (exonuclease 3'-5' domain containing 2)
- EZR (ezrin)
- FAHD1 (FAH domain containing oxaloacetate decarboxylase 1)
- FAM162A (family with sequence similarity 162 member A)
- FAT2 (FAT atypical cadherin 2)
- FBL (fibrillarin rRNA 2'-O-methyltransferase)
- FBXO3 (F-box protein 3)
- FUNDC2 (FUN14 domain containing 2)
- GNL3L (G protein nucleolar 3 like)
- GRAMD1C (GRAM domain containing 1C)
- HIBCH (3-hydroxyisobutyryl-CoA hydrolase)
- HM13 (histocompatibility minor 13)
- HS1BP3 (HCLS1 binding protein 3)
- HSCB (HscB mitochondrial iron-sulfur cluster cochaperone)
- ITGB8 (integrin subunit beta 8)
- KPNA1 (karyopherin subunit alpha 1)
- LAMTOR1 (late endosomal/lysosomal adaptor, MAPK and MTOR activator 1)
- LAMTOR2 (late endosomal/lysosomal adaptor, MAPK and MTOR activator 2)
- LENG1 (leukocyte receptor cluster member 1)
- LSG1 (large 60S subunit nuclear export GTPase 1)
- MAP2K4 (mitogen-activated protein kinase kinase 4)
- MBOAT7 (membrane bound acylglycerophosphatidylinositol O-acyltransferase MBOAT7)
- MCRIP2 (MAPK regulated corepressor interacting protein 2)
- MCU (mitochondrial calcium uniporter)
- MDH2 (malate dehydrogenase 2)
- MED21 (mediator complex subunit 21)
- MED29 (mediator complex subunit 29)
- MED6 (mediator complex subunit 6)
- MFN2 (mitofusin 2)
- MORF4L2 (mortality factor 4 like 2)
- MRI1 (methylthioribose-1-phosphate isomerase 1)
- MRPL39 (mitochondrial ribosomal protein L39)
- MTX3 (metaxin 3)
- MYADM (myeloid associated differentiation marker)
- NDUFB5 (NADH:ubiquinone oxidoreductase subunit B5)
- NDUFB6 (NADH:ubiquinone oxidoreductase subunit B6)
- NECTIN3 (nectin cell adhesion molecule 3)
- NEDE (nephropathy, progressive, with deafness)
- NHERF2 (NHERF family PDZ scaffold protein 2)
- NIPSNAP1 (nipsnap homolog 1)
- PAK4 (p21 (RAC1) activated kinase 4)
- PDCD2L (programmed cell death 2 like)
- PEX14 (peroxisomal biogenesis factor 14)
- PLD2 (phospholipase D2)
- PLD3 (phospholipase D family member 3)
- PPA2 (inorganic pyrophosphatase 2)
- PPP2CB (protein phosphatase 2 catalytic subunit beta)
- PRKCI (protein kinase C iota)
- PRPF31 (pre-mRNA processing factor 31)
- PSMC4 (proteasome 26S subunit, ATPase 4)
- RAB7A (RAB7A, member RAS oncogene family)
- RBM6 (RNA binding motif protein 6)
- RSF1 (remodeling and spacing factor 1)
- SAMD4B (sterile alpha motif domain containing 4B)
- SARS2 (seryl-tRNA synthetase 2, mitochondrial)
- SDR39U1 (short chain dehydrogenase/reductase family 39U member 1)
- SLC25A1 (solute carrier family 25 member 1)
- SON (SON DNA and RNA binding protein)
- SPINT2 (serine peptidase inhibitor, Kunitz type 2)
- SPON1 (spondin 1)
- SUPT4H1 (SPT4 homolog, DSIF elongation factor subunit)
- SUPT5H (SPT5 homolog, DSIF elongation factor subunit)
- SYNE1 (spectrin repeat containing nuclear envelope protein 1)
- TIMM17A (translocase of inner mitochondrial membrane 17A)
- TIMM50 (translocase of inner mitochondrial membrane 50)
- TMEM100 (transmembrane protein 100)
- TMEM179B (transmembrane protein 179B)
- TRHDE (thyrotropin releasing hormone degrading enzyme)
- TRMT10C (tRNA methyltransferase 10C, mitochondrial RNase P subunit)
- TWF1 (twinfilin actin binding protein 1)
- UBIAD1 (UbiA prenyltransferase domain containing 1)
- UMPS (uridine monophosphate synthetase)
- USP39 (ubiquitin specific peptidase 39)
- ZNF512B (zinc finger protein 512B)

Lower abundance (99):
- CSRP1 (cysteine and glycine rich protein 1)
- GEMIN4 (gem nuclear organelle associated protein 4)
- SH3KBP1 (SH3 domain containing kinase binding protein 1)
- MPHOSPH8 (M-phase phosphoprotein 8)
- NSMCE1 (NSE1 component of SMC5/6 complex)
- MYO9B (myosin IXB)
- TXN2 (thioredoxin 2)
- FLYWCH2 (FLYWCH family member 2)
- DDX17 (DEAD-box helicase 17)
- PFKM (phosphofructokinase, muscle)
- SEMA4B (semaphorin 4B)
- CD44 (CD44 molecule (IN blood group))
- SELENBP1 (selenium binding protein 1)
- FKBP10 (FKBP prolyl isomerase 10)
- PHLDB1 (pleckstrin homology like domain family B member 1)
- SLC39A11 (solute carrier family 39 member 11)
- SLC16A7 (solute carrier family 16 member 7)
- ESD (esterase D)
- LDAH (lipid droplet associated hydrolase)
- F13A1 (coagulation factor XIII A chain)
- CRELD1 (CRELD disulfide isomerase 1)
- MAP7D1 (MAP7 domain containing 1)
- RPL22L1 (ribosomal protein L22 like 1)
- IFIT5 (interferon induced protein with tetratricopeptide repeats 5)
- ZEB2 (zinc finger E-box binding homeobox 2)
- LRRC37A5P (leucine rich repeat containing 37 member A5, pseudogene)
- S100A1 (S100 calcium binding protein A1)
- DIP2B (DIP2 acetate--CoA ligase B (putative))
- ADK (adenosine kinase)
- TMEM120A (transmembrane protein 120A)
- NBEAL1 (neurobeachin like 1)
- MEN1 (menin 1)
- MPZL1 (myelin protein zero like 1)
- IDH2 (isocitrate dehydrogenase (NADP(+)) 2)
- FBXL18 (F-box and leucine rich repeat protein 18)
- NLE1 (notchless homolog 1)
- BICD2 (BICD cargo adaptor 2)
- ZBTB21 (zinc finger and BTB domain containing 21)
- CDCA5 (cell division cycle associated 5)
- NUP62 (nucleoporin 62)
- INVS (inversin)
- DECR2 (2,4-dienoyl-CoA reductase 2)
- VPS13C (vacuolar protein sorting 13 homolog C)
- MTFR1 (mitochondrial fission regulator 1)
- KCNIP3 (potassium voltage-gated channel interacting protein 3)
- ARL8A (ARF like GTPase 8A)
- TRAPPC5 (trafficking protein particle complex subunit 5)
- MIER1 (MIER1 transcriptional regulator)
- EXOSC9 (exosome component 9)
- LRSAM1 (leucine rich repeat and sterile alpha motif containing 1)
- KTI12 (KTI12 chromatin associated homolog)
- ATG5 (autophagy related 5)
- BEND2 (BEN domain containing 2)
- RPS6KB1 (ribosomal protein S6 kinase B1)
- TTF2 (transcription termination factor 2)
- GLG1 (golgi glycoprotein 1)
- STK38L (serine/threonine kinase 38 like)
- PPCS (phosphopantothenoylcysteine synthetase)
- IAH1 (isoamyl acetate hydrolyzing esterase 1 (putative))
- AMDHD2 (amidohydrolase domain containing 2)
- RAC2 (Rac family small GTPase 2)
- DPYSL2 (dihydropyrimidinase like 2)
- B4GALT1 (beta-1,4-galactosyltransferase 1)
- MIB1 (MIB E3 ubiquitin protein ligase 1)
- CMPK2 (cytidine/uridine monophosphate kinase 2)
- UNG (uracil DNA glycosylase)
- TLN2 (talin 2)
- EXOSC6 (exosome component 6)
- ZMAT2 (zinc finger matrin-type 2)
- CHGA (chromogranin A)
- DLGAP4 (DLG associated protein 4)
- ARIH1 (ariadne RBR E3 ubiquitin protein ligase 1)
- SNX30 (sorting nexin family member 30)
- LAMC2 (laminin subunit gamma 2)
- KRT15 (keratin 15)
- AMPD2 (adenosine monophosphate deaminase 2)
- DOK3 (docking protein 3)
- PDE1C (phosphodiesterase 1C)
- BLOC1S3 (biogenesis of lysosomal organelles complex 1 subunit 3)
- LRCH4 (leucine rich repeats and calponin homology domain containing 4)
- PIK3R4 (phosphoinositide-3-kinase regulatory subunit 4)
- ARPP19 (cAMP regulated phosphoprotein 19)
- ASAP1 (ArfGAP with SH3 domain, ankyrin repeat and PH domain 1)
- PEX5 (peroxisomal biogenesis factor 5)
- CCDC88C (coiled-coil and HOOK domain protein 88C)
- DNAJC2 (DnaJ heat shock protein family (Hsp40) member C2)
- PPP6R3 (protein phosphatase 6 regulatory subunit 3)
- CYGB (cytoglobin)
- FGL2 (fibrinogen like 2)
- VPS36 (vacuolar protein sorting 36 homolog)
- HLA-B (major histocompatibility complex, class I, B)
- PPP2R5D (protein phosphatase 2 regulatory subunit B'delta)
- ARFRP1 (ARF related protein 1)
- UNK (unk zinc finger)
- EPSTI1 (epithelial stromal interaction 1)
- POLR2D (RNA polymerase II subunit D)
- MOV10 (Mov10 RNA helicase)
- KDM5B (lysine demethylase 5B)
- RIN1 (Ras and Rab interactor 1)

Gene list: OVCAR-3
cell line derived from Ovarian Carcinoma Metastasis (Cell Model Passports, SIDM00105)
Link: https://cellmodelpassports.sanger.ac.uk/passports/SIDM00105
